Set: deacetylase
Species: Homo sapiens
Database: Harmonizome dataset Phosphosite Textmining Biological Term Annotations
Set type: biological term
Association: protein-biological term associations by occurrence of biological term in abstracts of publications describing phosphosite on protein
Measurement: association by text-mining

Genes (116):
- PPP1R2 (protein phosphatase 1 regulatory inhibitor subunit 2)
- SREBF1 (sterol regulatory element binding transcription factor 1)
- SMC1A (structural maintenance of chromosomes 1A)
- HTT (huntingtin)
- ATF1 (activating transcription factor 1)
- PDGFRB (platelet derived growth factor receptor beta)
- SREBF2 (sterol regulatory element binding transcription factor 2)
- YWHAB (tyrosine 3-monooxygenase/tryptophan 5-monooxygenase activation protein beta)
- CHEK1 (checkpoint kinase 1)
- RELA (RELA proto-oncogene, NF-kB subunit)
- GSK3A (glycogen synthase kinase 3 alpha)
- PRKD3 (protein kinase D3)
- STAT5A (signal transducer and activator of transcription 5A)
- RUNX1 (RUNX family transcription factor 1)
- USF1 (upstream transcription factor 1)
- FOXA2 (forkhead box A2)
- KPNA2 (karyopherin subunit alpha 2)
- GLI2 (GLI family zinc finger 2)
- MBD3 (methyl-CpG binding domain protein 3)
- HDAC1 (histone deacetylase 1)
- PLN (phospholamban)
- SAMSN1 (SAM domain, SH3 domain and nuclear localization signals 1)
- GSK3B (glycogen synthase kinase 3 beta)
- PGR (progesterone receptor)
- HDAC7 (histone deacetylase 7)
- STAT1 (signal transducer and activator of transcription 1)
- MEF2C (myocyte enhancer factor 2C)
- PRKAA2 (protein kinase AMP-activated catalytic subunit alpha 2)
- RPS6KA3 (ribosomal protein S6 kinase A3)
- TRIM28 (tripartite motif containing 28)
- MEF2D (myocyte enhancer factor 2D)
- SATB1 (SATB homeobox 1)
- SP1 (Sp1 transcription factor)
- IKBKB (inhibitor of nuclear factor kappa B kinase subunit beta)
- CCND1 (cyclin D1)
- SIRT2 (sirtuin 2)
- ZNF148 (zinc finger protein 148)
- FOXO1 (forkhead box O1)
- RPS6KA5 (ribosomal protein S6 kinase A5)
- PPP1R12A (protein phosphatase 1 regulatory subunit 12A)
- CREB1 (cAMP responsive element binding protein 1)
- RHOA (ras homolog family member A)
- HDAC2 (histone deacetylase 2)
- JUN (Jun proto-oncogene, AP-1 transcription factor subunit)
- POLR2A (RNA polymerase II subunit A)
- DAXX (death domain associated protein)
- PA2G4 (proliferation-associated 2G4)
- MAPK1 (mitogen-activated protein kinase 1)
- CIITA (class II major histocompatibility complex transactivator)
- MCM2 (minichromosome maintenance complex component 2)
- HDAC9 (histone deacetylase 9)
- H3C1 (H3 clustered histone 1)
- MYOD1 (myogenic differentiation 1)
- AKT1 (AKT serine/threonine kinase 1)
- ARID4A (AT-rich interaction domain 4A)
- TOP2A (DNA topoisomerase II alpha)
- NR2C1 (nuclear receptor subfamily 2 group C member 1)
- ACACA (acetyl-CoA carboxylase alpha)
- MAP2K1 (mitogen-activated protein kinase kinase 1)
- ELK1 (ETS transcription factor ELK1)
- CREM (cAMP responsive element modulator)
- MAPK8 (mitogen-activated protein kinase 8)
- ZNF420 (zinc finger protein 420)
- NEK3 (NIMA related kinase 3)
- RB1 (RB transcriptional corepressor 1)
- MRPL10 (mitochondrial ribosomal protein L10)
- HDAC4 (histone deacetylase 4)
- NRIP1 (nuclear receptor interacting protein 1)
- PRKD2 (protein kinase D2)
- SMYD2 (SET and MYND domain containing 2)
- PRKAA1 (protein kinase AMP-activated catalytic subunit alpha 1)
- H2BC27P (H2B clustered histone 27, pseudogene)
- PRKD1 (protein kinase D1)
- NOS3 (nitric oxide synthase 3)
- TLE1 (TLE family member 1, transcriptional corepressor)
- HDAC8 (histone deacetylase 8)
- NCOR1 (nuclear receptor corepressor 1)
- HDAC5 (histone deacetylase 5)
- H3-3B (H3.3 histone B)
- NR1I2 (nuclear receptor subfamily 1 group I member 2)
- RPS6KB1 (ribosomal protein S6 kinase B1)
- SUDS3 (SIN3A corepressor complex component SDS3)
- PTK2 (protein tyrosine kinase 2)
- PPARG (peroxisome proliferator activated receptor gamma)
- BCL3 (BCL3 transcription coactivator)
- SMYD3 (SET and MYND domain containing 3)
- NFKB1 (nuclear factor kappa B subunit 1)
- SIK1 (salt inducible kinase 1)
- SMAD2 (SMAD family member 2)
- CHUK (component of inhibitor of nuclear factor kappa B kinase complex)
- KIT (KIT proto-oncogene, receptor tyrosine kinase)
- KRT8 (keratin 8)
- EP300 (EP300 lysine acetyltransferase)
- NFKBIA (NFKB inhibitor alpha)
- STAT5B (signal transducer and activator of transcription 5B)
- KLF16 (KLF transcription factor 16)
- SIRT1 (sirtuin 1)
- MTOR (mechanistic target of rapamycin kinase)
- MAPK3 (mitogen-activated protein kinase 3)
- HSPB1 (heat shock protein family B (small) member 1)
- RIN1 (Ras and Rab interactor 1)
- GYS1 (glycogen synthase 1)
- H3-3A (H3.3 histone A)
- STK11 (serine/threonine kinase 11)
- H2AX (H2A.X variant histone)
- HDAC6 (histone deacetylase 6)
- CTNNB1 (catenin beta 1)
- ESPL1 (extra spindle pole bodies like 1, separase)
- HDAC3 (histone deacetylase 3)
- TP53 (tumor protein p53)
- KAT2A (lysine acetyltransferase 2A)
- SIK2 (salt inducible kinase 2)
- STAT3 (signal transducer and activator of transcription 3)
- AK7 (adenylate kinase 7)
- PIAS2 (protein inhibitor of activated STAT 2)
- ZBTB17 (zinc finger and BTB domain containing 17)
